# MAPK cascade

Organism: Danio rerio
Source: ZFIN single-gene phenotypes, by affected structure or process
Aspect: biological process

An intracellular protein kinase cascade containing at least a MAP kinase (MAPK). It starts with the activation of a MAP3K, and the consecutive activation of a MPK2K and a MAPK. The cascade can also contain an additional tier: the upstream MAP4K. The kinases in each tier phosphorylate and activate the kinase in the downstream tier to transmit a signal within a cell.

Genes whose perturbation gives this phenotype (2):
- ccbe1 (collagen and calcium binding EGF domains 1): (disrupted) y1Tg + MO1-ccbe1 ZDB-PUB-140502-15
- flt4 (fms related receptor tyrosine kinase 4): (disrupted) y1Tg + MO3-flt4 ZDB-PUB-140502-15

Further genes annotated to more specific terms (4):
csrp1a, pigp, tgfb1b, zdhhc16a

Identifier: GO:0000165
Synonyms: MAP kinase cascade; MAP kinase kinase kinase cascade; MAPK signal transduction; MAPKKK cascade; mitogen-activated protein kinase cascade
Parent terms: is a intracellular signaling cassette
Child terms with annotated genes: JNK cascade (3); ERK1 and ERK2 cascade (1)
